Gene set: 3'-5'-DNA exonuclease activity
Species: Homo sapiens
Database: Harmonizome dataset GO Molecular Function Annotations 2025
Link: http://amigo.geneontology.org/amigo/term/GO:0008296
Set type: molecular function
Association: gene-molecular function associations from curated gene annotations
Measurement: association by literature curation

Genes (14):
- APEX1 (apurinic/apyrimidinic endodeoxyribonuclease 1)
- APEX2 (apurinic/apyrimidinic endodeoxyribonuclease 2)
- EXD2 (exonuclease 3'-5' domain containing 2)
- EXO5 (exonuclease 5)
- ISG20 (interferon stimulated exonuclease gene 20)
- MEIOB (meiosis specific with OB-fold)
- MRE11 (MRE11 double strand break repair nuclease)
- POLD1 (DNA polymerase delta 1, catalytic subunit)
- POLE (DNA polymerase epsilon, catalytic subunit)
- POLGARF (POLG alternative reading frame)
- REXO2 (RNA exonuclease 2)
- TATDN1 (TatD DNase domain containing 1)
- TREX1 (three prime repair exonuclease 1)
- TREX2 (three prime repair exonuclease 2)
